Set: PINATUZUMAB VEDOTIN
Species: Homo sapiens
Database: Harmonizome dataset DGIdb Drug Targets 2026
Link: https://dgidb.org/results?searchType=drug&searchTerms=PINATUZUMAB VEDOTIN
Set type: drug
Association: protein-drug associations by data aggregation and curation
Measurement: association by data aggregation

Genes (16):
CD22, TUBA1C, TUBB2B, TUBA3E, TUBA3C, TUBB4A, TUBA4A, TUBB3, TUBB6, TUBB8, TUBA1B, TUBB4B, TUBA1A, TUBB2A, TUBB1, TUBB
